MP:0005566 decreased blood urea nitrogen level
Mus musculus, Enrichr library MGI Mammalian Phenotype 2017

Set type: genes associated with a phenotype

Genes (36):
- Usp21 (ubiquitin specific peptidase 21)
- Abca13 (ATP-binding cassette, sub-family A member 13)
- Cldn13 (claudin 13)
- Grhl3 (grainyhead like transcription factor 3)
- Mib2 (mindbomb E3 ubiquitin protein ligase 2)
- Enc1 (ectodermal-neural cortex 1)
- Acvr1 (activin A receptor, type 1)
- Sirpa (signal-regulatory protein alpha)
- Lrrk1 (leucine-rich repeat kinase 1)
- Wdr83 (WD repeat domain containing 83)
- Pbx3 (pre B cell leukemia homeobox 3)
- Rapgef3 (Rap guanine nucleotide exchange factor (GEF) 3)
- Diaph3 (diaphanous related formin 3)
- Abcg2 (ATP binding cassette subfamily G member 2 (Junior blood group))
- Slc14a2 (solute carrier family 14 (urea transporter), member 2)
- Pip4k2c (phosphatidylinositol-5-phosphate 4-kinase, type II, gamma)
- Ppp6c (protein phosphatase 6, catalytic subunit)
- Mtor (mechanistic target of rapamycin kinase)
- Tnxb (tenascin XB)
- Sox18 (SRY (sex determining region Y)-box 18)
- Pcgf2 (polycomb group ring finger 2)
- Mep1b (meprin 1 beta)
- Cyp4b1 (cytochrome P450, family 4, subfamily b, polypeptide 1)
- Bdkrb2 (bradykinin receptor, beta 2)
- Alox12e (arachidonate lipoxygenase, epidermal)
- Ddr2 (discoidin domain receptor family, member 2)
- Smad3 (SMAD family member 3)
- Cd44 (CD44 antigen)
- Cxcr3 (C-X-C motif chemokine receptor 3)
- Psat1 (phosphoserine aminotransferase 1)
- Il1r1 (interleukin 1 receptor, type I)
- Aif1 (allograft inflammatory factor 1)
- Cyba (cytochrome b-245, alpha polypeptide)
- Cox5b (cytochrome c oxidase subunit 5B)
- Syk (spleen tyrosine kinase)
- Dnase1 (deoxyribonuclease I)
